# complement component C1 complex

Organism: Canis lupus familiaris
Source: Gene Ontology annotations
Aspect: cellular component
Evidence codes: IBA biological aspect of ancestor; IEA electronic annotation

A protein complex composed of six subunits of C1q, each formed of the three homologous polypeptide chains C1QA, C1QB, and C1QB, and tetramer of two C1QR and two C1QS polypeptide chains.

Genes annotated directly (4):
- C1QA (complement C1q A chain): part of, IBA; IEA
- C1S (complement C1s): part of, IEA
- C1QC (complement C1q C chain): part of, IBA; IEA
- C1QB (complement C1q B chain): part of, IBA

Identifier: GO:0005602
Parent terms: is a extracellular protein-containing complex
